Organism: Sus scrofa
Source: Gene Ontology annotations
Aspect: biological process
Evidence codes: IBA biological aspect of ancestor; IEA electronic annotation

Genes annotated directly (5):
- AKR1A1 (aldo-keto reductase family 1 member A1): involved in, IEA
- AKR1B1 (aldo-keto reductase family 1 member B): involved in, IEA
- AKR1C1 (aldo-keto reductase family 1, member C1): involved in, IBA
- AKR1C2 (putative aldo-keto reductase family 1 member C2): involved in, IBA
- AKR1C3 (aldo-keto reductase family 1 member C3): involved in, IBA

GO term: daunorubicin metabolic process
The chemical reactions and pathways involving daunorubicin, a chemotherapeutic of the anthracycline family that is given as a treatment for some types of cancer.
Identifier: GO:0044597
Parent terms: is a glycoside metabolic process; is a polyketide metabolic process; is a ketone metabolic process
